Organism: Mus musculus
Source: Alliance of Genome Resources disease annotations
Evidence codes: IEA electronic annotation

Associated genes (1):
- Dmxl2 (Dmx-like 2): implicated via orthology, IEA based on DMXL2 (Hsa)

Disease: autosomal dominant nonsyndromic deafness 71
An autosomal dominant nonsyndromic deafness that has material basis in heterozygous mutation in the DMXL2 gene on chromosome 15q21.
Identifier: DOID:0080267
Synonyms: autosomal dominant deafness 71; DFNA71; HEARING LOSS, AUTOSOMAL DOMINANT 71
Parent terms: is a autosomal dominant nonsyndromic deafness
